Compound: CEPHRADINE
Species: Homo sapiens
Database: DGIdb

Targets (4):
- ABCC2 (ATP binding cassette subfamily C member 2): DTC
- ABCC3 (ATP binding cassette subfamily C member 3): DTC
- ABCC4 (ATP binding cassette subfamily C member 4 (PEL blood group)): DTC
- NR1I2 (nuclear receptor subfamily 1 group I member 2): PharmGKB
